# PMC9892899-Table 4.docx-4-AKT3 AKT3

Organism: Homo sapiens
Source: Enrichr library Rummagene kinases
Set type: gene sets mined from supplementary tables of open-access papers
Resource: https://rummagene.com/

Genes (12):
- NTRK2 (neurotrophic receptor tyrosine kinase 2)
- BRAF (B-Raf proto-oncogene, serine/threonine kinase)
- ERBB2 (erb-b2 receptor tyrosine kinase 2)
- FGFR2 (fibroblast growth factor receptor 2)
- MYCLP1 (MYCL pseudogene 1)
- CDK6 (cyclin dependent kinase 6)
- SRC (SRC proto-oncogene, non-receptor tyrosine kinase)
- MYCL (MYCL proto-oncogene, bHLH transcription factor)
- XPO1 (exportin 1)
- RB1 (RB transcriptional corepressor 1)
- POLE (DNA polymerase epsilon, catalytic subunit)
- MDM2 (MDM2 proto-oncogene)

Study: PMC9892899
